Organism: Xenopus tropicalis
Source: Alliance of Genome Resources disease annotations
Evidence codes: IEA electronic annotation

Associated genes (1):
- prpf6 (pre-mRNA processing factor 6): implicated via orthology, IEA based on PRPF6 (Hsa)

Disease: retinitis pigmentosa 60
A retinitis pigmentosa that has material basis in mutation in the PRPF6 gene on chromosome 20q13.33.
Identifier: DOID:0110411
Synonyms: RP60
Parent terms: is a autosomal dominant disease; is a retinitis pigmentosa
